# Negative regulation of FGFR4 signaling

Organism: Homo sapiens
Source: Harmonizome dataset Reactome Pathways 2024
Set type: pathway
Association: protein-pathway associations from curated pathways
Measurement: association by literature curation

Genes (31):
- BRAF (B-Raf proto-oncogene, serine/threonine kinase)
- CBL (Cbl proto-oncogene)
- FGF1 (fibroblast growth factor 1)
- FGF16 (fibroblast growth factor 16)
- FGF17 (fibroblast growth factor 17)
- FGF18 (fibroblast growth factor 18)
- FGF19 (fibroblast growth factor 19)
- FGF2 (fibroblast growth factor 2)
- FGF20 (fibroblast growth factor 20)
- FGF23 (fibroblast growth factor 23)
- FGF4 (fibroblast growth factor 4)
- FGF6 (fibroblast growth factor 6)
- FGF8 (fibroblast growth factor 8)
- FGF9 (fibroblast growth factor 9)
- FGFR4 (fibroblast growth factor receptor 4)
- FRS2 (fibroblast growth factor receptor substrate 2)
- GRB2 (growth factor receptor bound protein 2)
- KLB (klotho beta)
- MAPK1 (mitogen-activated protein kinase 1)
- MAPK3 (mitogen-activated protein kinase 3)
- MKNK1 (MAPK interacting serine/threonine kinase 1)
- PPP2CA (protein phosphatase 2 catalytic subunit alpha)
- PPP2CB (protein phosphatase 2 catalytic subunit beta)
- PPP2R1A (protein phosphatase 2 scaffold subunit Aalpha)
- PTPN11 (protein tyrosine phosphatase non-receptor type 11)
- RPS27A (ribosomal protein S27a)
- SPRY2 (sprouty RTK signaling antagonist 2)
- SRC (SRC proto-oncogene, non-receptor tyrosine kinase)
- UBA52 (ubiquitin A-52 residue ribosomal protein fusion product 1)
- UBB (ubiquitin B)
- UBC (ubiquitin C)

Link: https://reactome.org/PathwayBrowser/#/R-HSA-5654733
